# regulation of Notch signaling pathway

Organism: Danio rerio
Source: FishEnrichr library Phenotype GeneRIF
Set type: genes linked to the term through PubMed papers that mention both

Genes (12):
- tet2 (tet methylcytosine dioxygenase 2)
- dll4 (delta like canonical Notch ligand 4)
- ptger3 (prostaglandin E receptor 3 (subtype EP3))
- serpine1 (serpin peptidase inhibitor, clade E (nexin, plasminogen activator inhibitor type 1), member 1)
- prdx1 (peroxiredoxin 1)
- tet3 (tet methylcytosine dioxygenase 3)
- jag2b (jagged canonical Notch ligand 2b)
- tmem230a (transmembrane protein 230a)
- jag1b (jagged canonical Notch ligand 1b)
- notch1a (notch receptor 1a)
- prune2 (prune homolog 2 with BCH domain)
- wt1a (WT1 transcription factor a)
